microRNA set: apoptotic signaling pathway (GO:0097190)
Species: Rattus norvegicus
Database: miEAA, GO Annotations indirect mature

microRNAs (7):
- rno-miR-30a-5p
- rno-miR-29a-3p
- rno-miR-21-5p
- rno-miR-350
- rno-miR-128-3p
- rno-let-7i-5p
- rno-miR-200a-3p
